Organism: Canis lupus familiaris
Source: Gene Ontology annotations
Aspect: biological process
Evidence codes: IBA biological aspect of ancestor; IEA electronic annotation

Genes annotated directly (5):
- NAPRT (nicotinate phosphoribosyltransferase): involved in, IBA; IEA
- NMNAT1 (nicotinamide nucleotide adenylyltransferase 1): involved in, IBA; IEA
- PNP (purine nucleoside phosphorylase): involved in, IBA
- NMNAT3 (nicotinamide nucleotide adenylyltransferase 3): involved in, IBA; IEA
- SLC25A51 (solute carrier family 25 member 51): involved in, IEA

GO term: NAD+ biosynthetic process via the salvage pathway
The chemical reactions and pathways resulting in the formation of nicotinamide-adenine dinucleotide (NAD+) from vitamin B3 derivatives (including nicotinic acid (NA) and nicotinamide (NAM)), beta-nicotinamide D-ribonucleotide (NMN), nicotinamide riboside (NR) or nicotinate riboside (NAR), without de novo synthesis.
Identifier: GO:0034355
Synonyms: NAD biosynthetic process via the salvage pathway; NAD salvage; NAD salvage pathway
Parent terms: is a NAD+ biosynthetic process; is a pyridine nucleotide salvage; is a purine nucleotide salvage
